Organism: Rattus norvegicus
Source: Rat Genome Database disease ontology annotations
Evidence codes: ISO sequence orthology

Genes annotated directly (1):
- Aars1 (alanyl-tRNA synthetase 1): ISO from OMIM; ISO from ClinVar PMID:21494555

Disease: developmental and epileptic encephalopathy 29
A developmental and epileptic encephalopathy characterized by onset in the first months of life of refractory myoclonic seizures, poor overall growth, congenital microcephaly with cerebral atrophy and impaired myelination on brain imaging, spasticity with abnormal movements, peripheral neuropathy, and poor visual fixation that has material basis in homozygous or compound heterozygous mutation in the AARS1 gene on chromosome 16q22.
Identifier: DOID:0080451
Synonyms: DEE29; early infantile epileptic encephalopathy 29; EIEE29
Parent terms: is a early infantile epileptic encephalopathy; is a autosomal recessive disease; is a developmental and epileptic encephalopathy
